GM3 synthase deficiency
Homo sapiens, Orphanet rare diseases and associated genes

GM3 synthase deficiency is a rare congenital disorder of glycosylation due to impaired synthesis of complex ganglioside species initially characterized by irritability, poor feeding, failure to thrive and early-onset refractory epilepsy, followed by postnatal growth impairment, severe developmental delay or developmental regression, profound intellectual disability, deafness and abnormalities of skin pigmentation (mostly freckle-like hyperpigmented and depigmented macules). Visual impairment due to cortical atrophy (visible on magnetic resonance imaging), choreoathetosis and hypotonic tetraparesis usually appear gradually. Dysmorphic facial features may be associated.

Identifier: ORPHA:370933
Parent terms: is a Disorder of glycosphingolipid and glycosylphosphatidylinositol anchor glycosylation; is a Disorder of phospholipids, sphingolipids and fatty acids biosynthesis with central nervous system predominant involvement; is a Congenital disorder of glycosylation with skin involvement; is a Congenital disorder of glycosylation with epilepsy as a major feature; is a Rare syndromic intellectual disability without multiple congenital anomalies/dysmorphic syndrome

Associated genes (1):
- ST3GAL5 (ST3 beta-galactoside alpha-2,3-sialyltransferase 5): disease-causing germline mutation(s) (loss of function), PMID:24026681 PMID:15502825
